Compounds and their targets, DrugCentral
Organism: Bos mutus

nimesulide: Dipeptidyl peptidase 3 (L8I2E6; pKi 4.16; enzyme)
